Transcription factor: ONECUT1 (one cut homeobox 1) (part 1 of 2)
Species: Homo sapiens
Database: UniBind robust binding sites
Method: ChIP-seq peaks with a well-placed motif match, within 1000 bases of a transcription start site; from most of the collection's experiments

Genes with a site, most supported first (4176):
SPSB1, AL928921.1, PIK3CD, AL139424.3, MTOR, DDI2, RCC2, ENSG00000290096, EIF4G3, HTR1D, HNRNPR, IFNLR1, NIPAL3, NCMAP, ENSG00000264443, MECR, TXLNA, RBBP4, TMEM69, NSUN4, ELAVL4-AS1, EPS15, SLC25A6P3, GAPDHP51, OSBPL9,
RNA5SP48, TXNDC12, BTF3L4, ORC1, PRPF38A, NDC1, TMEM59, C8A, ENSG00000237352, HSD52, FGGY, TM2D1, ANGPTL3, LINC01359, AK4, PDE4B, SGIP1, ZRANB2-DT, LINC01360, MIGA1, RNA5SP21, ADGRL2, SAMD13, GTF2B, BARHL2,
DIPK1A, SNX7, ENSG00000280040, EEIG2, AHCYL1, STRIP1, RBM15, LRIG2, LRIG2-DT, PHTF1, MRPL57P1, SPAG17, LOC105378930, REG4, PDZK1, POLR3GL, ANKRD34A, ANP32E, RPRD2, ENSA, GOLPH3L, MINDY1, POGZ, ILF2, JTB,
JTB-DT, ADAR, INSRR, NTRK1, ENSG00000231100, CRPP1, TOMM40L, ALDH9A1, ENSG00000215838, MPZL1, FMO1, RABGAP1L, LAMC2, SMG7, SMG7-AS1, GS1-204I12.4, CFH, F13B, CAMSAP2, KDM5B, ENSG00000232917, RBBP5, LEMD1, LEMD1-DT, BLACAT1,
RASSF5, CDCA4P3, GPATCH2, SPATA17, ENSG00000223375, CNIH4, ENAH, STUM, CDC42BPA, GALNT2, SIPA1L2, LINC01132, LINC01348, GGPS1, AL359918.2, ADSS2, ZNF670-ZNF695, ZNF670, PGBD2, AKR1C3, SFMBT2, ITIH2, TAF3, GATA3-AS1, ENSG00000279575,
DHTKD1, ENSG00000235020, ARL5B, KIAA1217, ENSG00000279029, BAMBI, ZEB1-AS1, RN7SL398P, PARD3, CHAT, CSTF2T, CISD1, IPMK, FAM13C, ANK3, ARID5B, ENSG00000289834, ENSG00000289592, ANXA7, AC063962.1, ENSG00000272692, AC010997.5, DYDC2, AL138767.2, SLC16A12-AS1,
RPP30, AL365434.1, TNKS2, TNKS2-DT, MYOF, CEP55, SLC35G1, PAWRP1, OLMALINC, ENSG00000289301, NOLC1, ENSG00000166272, SMNDC1, ENSG00000279315, HABP2, PLEKHS1, ABLIM1, LOC101927692, FHIP2A, EMX2OS, FGFR2, AL731577.2, TCERG1L, PWWP2B, EPS8L2,
MIR483, EIF4G2, USP47, TSG101, ENSG00000289499, NAV2, ENSG00000255418, ELP4, EHF, AC068205.1, FNBP4, UBE2L6, LPXN, FAM111A, FAM111A-DT, LOC100422399, MS4A8, SNORD28, SNORD25, SNORD27, SNORD26, SNORD30, LOC124900306, SLC3A2, SNHG1,
SLC22A9, CFL1, LAMTOR1, ANAPC15, PAAF1, COA4, UVRAG, GAB2, RAB30, DLG2, TMEM126B, TMEM126A, EED, ENSG00000288809, SRSF8, MTMR2, MMP10, SMARCE1P1, ZC3H12C, ENSG00000254450, DIXDC1, ENSG00000213234, RNU6-1107P, ZBTB16, RBM7,
C11orf71, ENSG00000255663, RPL12P46, AP001267.2, TLCD5, SORL1, SORL1-AS1, OR10G6, ENSG00000255027, RPL35AP26, DCPS, KCNJ1, ARHGAP32, NTM, WNK1, CCND2-AS1, ENSG00000290063, COPS7A, AC125494.3, ENSG00000288814, EMG1, PHB2, ENSG00000290146, ETV6, DERA,
C2CD5, ENSG00000250166, SOX5, DENND5B, ENSG00000276058, FGD4, CPNE8, ENSG00000257718, ENSG00000270718, PPHLN1, ZCRB1, TWF1, SLC38A2, SLC38A2-AS1, PFKM, ATF1, Y_RNA, AC068888.2, ATF7, ATF7-NPFF, CBX5, ATP5F1B, SNORD59A, HSD17B6, PRIM1,
R3HDM2, R3HDM2-DT, TAFA2, TBK1, AC135279.4, LINC02454, RAP1B, ENSG00000289173, NUP107, LOC100507250, LGR5, ATXN7L3B, ENSG00000258048, LINC01490, ACSS3, PPFIA2-AS2, CEP290, AC010201.1, LINC01619, EEA1, NTN4, APAF1, SPIC, NFYB, AC087893.2,
AC084876.1, AC007546.1, ENSG00000279925, ALDH2, MIR620, RNF34, ENSG00000286586, KMT5A, RPL22P19, ADGRD1, PGAM5, RNU2-7P, ENSG00000122043, LINC00426, AL161893.1, B3GLCT, STARD13-AS, STARD13, DCLK1, SPART-AS1, SPART, RNY3P9, ENSG00000229473, MIR3168, LCP1,
SUCLA2, NUDT15, CAB39L, SETDB2, ENSG00000176124, ENSG00000276089, UTP14C, SUGT1-DT, ENSG00000288765, LOC780529, LINC00382, ENSG00000226370, EFNB2, ENSG00000236053, AL139384.2, ZNF219, TMEM253, LOC107984643, TRAJ21, TRAJ20, REM2, ZFHX2, DHRS4, DHRS4-AS1, FITM1,
AL161663.2, COCH-AS1, DTD2, ENSG00000203546, RNU6-7, RNU6-8, AL161665.2, NPAS3, INSM2, PNN, PNN-AS1, MIA2, GLRX5P3, RPS29, RN7SL1, AL358332.1, CNIH1, SAMD4A, AP5M1, EXOC5, CCDC198, EIF1AXP2, RDH11, SLC39A9, ERH,
ADAM21, SYNJ2BP, SYNJ2BP-COX16, AC007375.3, FOXN3, FOXN3-AS1, AL137230.1, TTC7B-AS2, AK7, SIVA1, ENSG00000276107, CHP1, OIP5-AS1, SHF, AC051619.8, SLC28A2-AS1, AC051619.11, RNU6-953P, COXFA4L3, ENSG00000259354, LOC124900354, SHC4, EID1, DTWD1, FAM227B,
RNA5SP395, LOC101928499, BNIP2, ENSG00000271195, LINC02349, USP3, OAZ2, ANP32A, ENSG00000245750, THAP10, LRRC49, SENP8, ENSG00000259692, RNU7-195P, AC012409.1, NR2F2-AS1, NR2F2, MIR1469, AC004233.1, AC004233.2, ZNF213, ZNF213-AS1, AC007216.3, GSPT1, LOC124903658,
LYRM1, COG7, LOC124903667, ARHGAP17, ENSG00000262587, LCMT1P1, KDM8, RNY1P10, ZNF689, ENSG00000289491, ENSG00000260782, ZNF423, FTO, AC007495.1, GNAO1-DT, NFAT5, MIR1538, WWP2, TAT, HP, ZFHX3, AC116667.1, MON1B, ARLNC1, AC009148.1,
GAN, ENSG00000289067, FBXO31, ZNF778, ZNF778-DT, CRK, ALOXE3, AC015908.2, ENSG00000289964, CENPV, AC020558.1, MIEF2, ENSG00000273171, VTN, TMIGD1, CRLF3, LIG3, AC004223.4, NLE1, STAT5B, RND2, BRCA1, NBR1, ENSG00000267002, ENSG00000267340,
WHSC1L2P, OSBPL7, SKAP1-AS2, FAM117A, KAT7, ANKRD40, AC005920.2, MMD, LOC101927389, PPM1D, AC005828.4, CCDC47, DDX42, ENSG00000270714, NOL11, MAP2K6, ENSG00000267653, LINC02097, AC022211.1, NUP85, GRB2, MIR3678, RPL7P49, AC015802.3, BAHCC1,
ENSG00000279066, TGIF1, ROCK1, GATA6, AC027449.1, TTC39C, CHST9, AC006249.1, TTR, RNF125, ENSG00000263917, KLHL14, CCDC178, NOL4, AC104985.1, ENSG00000280406, GALNT1, LINC00907, SETBP1, DYM, C18orf32, AC100778.2, AC100778.3, MIR1539, LIPG,
MRO, ENSG00000264564, ENSG00000267146, WDR7-OT1, RNU6-742P, MIR122HG, AC016229.1, PMAIP1, PIGN, ZCCHC2, ENSG00000288828, AC090398.1, LOC107985177, ZNF516, ZNF516-DT, SHC2, TPGS1, ENSG00000266933, THOP1, TLE6, FZR1, MPND, XAB2, PET100, ENSG00000268400,
EVI5L, MIR4999, ENSG00000167807, FDX2, SMARCA4, LDLR, RAB3D, TMEM205, CCDC159, ENSG00000279044, AC008507.2, ZNF507, CEBPG, ZNF181, AC020910.5, SIPA1L3, MIR4530, EXOSC5, BCKDHA, ERFL, ZNF574, ENSG00000289115, AC010247.2, ZNF428, ENSG00000267188,
ZNF229, ENSG00000224366, ERCC2, PPM1N, SNRNP70, RPS11, ZIM2-AS1, MZF1, RPL23AP79, RRM2, ROCK2, RNU6-1081P, LAPTM4A, ENSG00000223734, APOB, GAREM2, TMEM214, PPP1CB, AC079352.1, AC007391.3, GALM, SOS1, THUMPD2, SIX3, SIX3-AS1,
LOC105369165, ENSG00000290071, CCDC88A, ENSG00000226702, AC007880.1, ENSG00000226819, MEIS1, ENSG00000283586, GFPT1, SNRNP27, TIA1, TIMCC, AC022201.2, VAX2, ENSG00000277764, ENSG00000289463, ENSG00000257800, TACR1-AS1, AC062037.3, GGCX, VAMP8, MGAT4A, MITD1, MRPL30, AC108463.3,
MIR4435-2HG, IL1RN, PAX8, TSN, POLR2D, Metazoa_SRP, RAB3GAP1, DARS1, DARS1-AS1, KYNU, ZEB2, LOC100420430, ENSG00000231079, RBM43, RIF1, ACVR1, TANC1, MARCHF7, AC009961.1, ENSG00000237844, RNA5SP110, NOSTRIN, PPIG, SLC25A12, HOXD11,
AC074286.1, HNRNPA3, AC079305.3, MIR4444-1, ENSG00000237655, ENSG00000237298, ITGAV, HECW2, MOB4, HSPD1, SPATS2L, ENSG00000244301, AC069148.1, ENSG00000289026, ICA1L, NBEAL1, KLF7, MIR7845, ENSG00000231017, AC108066.1, IKZF2, AC079610.1, ENSG00000233143, USP37, CNOT9,
GMPPA, AC053503.5, GIGYF2, AC064852.1, LOC101927896, AGAP1-IT1, DTYMK, ING5, RAD21L1, SDCBP2, SDCBP2-AS1, PRNT, SLC23A2, AL121757.3, SNAP25-AS1, AL161938.1, AL136460.1, ESF1, NDUFAF5, FLRT3, KIF16B, KAT14, PET117, ENSG00000233492, LOC284788,
LINC00261, FOXA2, NINL, MIR3193, AL031668.1, MIR644A, NCOA6, HNF4A, R3HDML-AS1, SYS1, SLC2A10, SPATA2, RNF114, PARD6B, MIR4756, AURKA, CSTF1, PPP1R3D, FAM217B, TAF4, LOC105372705, PSMA7, UCKL1, MIR99AHG, ATP5PF,
GABPA, APP, CCT8, LINC01426, AP000692.2, TTC3, AC007666.2, Z95115.2, ENSG00000226912, MN1, PATZ1, ENSG00000213888, ENSG00000236054, RPL3, SNORD43, SACK1F, EP300, NUP50, AC018814.1, VGLL4, PPARG, CAPN7, COL6A4P1, ANKRD28, THRB,
RARB, NEK10, AC099535.2, CNOT10, AC112211.1, ARPP21-AS1, ARPP21, ACAA1, OXSR1, C3orf86P, ENSG00000230530, ENSG00000251967, RHOA, ENSG00000290318, AMT, MIRLET7G, ITIH1, CCDC66, ARHGEF3-AS1, RPL10AP6, LOC105377144, FOXP1, LOC105377155, PROS1, BBX,
MORC1, SLC35A5, ATG3, ENSG00000239280, GSK3B, ADCY5, MYLK, ENSG00000288806, UMPS, ENSG00000288713, RNU6-823P, DZIP1L, COPB2, COPB2-DT, ATR, PLS1, AGTR1, ENSG00000243822, PFN2, MBNL1, PLCH1, RNA5SP146, AC092944.1, IFT80, SMC4,
LRRC77P, ENSG00000206120, SLC2A2, FNDC3B, ENSG00000201458, NAALADL2, DDX5P1, LINC02015, LOC105374235, PIK3CA, PIK3CA-DT, KCNMB3, LINC02053, TTC14, TTC14-DT, SOX2, ENSG00000289435, MIR548AQ, HRG, ENSG00000197099, ENSG00000224563, UTS2B, CCDC50, LINC02028, GP5,
LSG1, LINC01972, LINC01968, ENSG00000225770, SENP5, ENSG00000289446, MIR4797, BDH1, FYTTD1, GRPEL1, AC007370.1, QDPR, NACAP5, LGI2, PI4K2B, SEPSECS, ENSG00000281501, ENSG00000286321, ARAP2-AS1, PGCKA1, ENSG00000231160, LOC124900886, FRYL, CRACD, LOC101927237,
UTP3, RUFY3, RNU6-784P, AC009570.1, CXCL6, PPBPP1, CXCL5, ENSG00000287037, G3BP2, SDAD1, ENSG00000248926, THAP9, THAP9-AS1, WDFY3-AS2, SPARCL1, TSPAN5, ADH1A, GSTCD, TBCK, AIMP1, LRIT3, ZGRF1, LARP7, LINC01365, BLTP1,
SPRY1, FAT4, NDUFC1, ENSG00000290022, SMARCA5, ZNF827, LRBA, AC023424.3, FGB, FGG, PDGFC, TMEM144, GALNT7, GALNT7-DT, AC099343.2, AC084871.1, F11, BASP1, BASP1-AS1, RPL32P14, CDH12, NADK2, RANBP3L, SLC1A3, NIM1K,
NNT, LINC02106, DHX29, SMIM15, ENSG00000251279, LOC124900198, F2RL2, LOC124900205, THBS4-AS1, RASA1, RN7SL629P, POLR3G, MBLAC2, ARRDC3-AS1, ARRDC3, ENSG00000250049, AC026780.2, AC025766.1, RIOK2, ENSG00000271849, AC010261.1, MCC, TMED7, TMED7-TICAM2, SEMA6A,
SEMA6A-AS2, HSD17B4, LMNB1, LMNB1-DT, RAD50, LEAP2, ZCCHC10, ENSG00000287054, SMAD5, DNAJC18, UBE2D2, PSD2-AS1, TMCO6, ENSG00000254099, ENSG00000250972, PRELID2, GPR151, DPYSL3, SPINK1, CSNK1A1, SLC36A1, RPL21P57, LARP1, CYFIP2, ENSG00000253653,
ENSG00000223908, ZBED8, CCNG1, SH3PXD2B, CPEB4, FGFR4, RUFY1, GMDS, GMDS-DT, RN7SL554P, ENSG00000203498, PHACTR1, ENSG00000289863, CAP2, ENSG00000289368, ALDH5A1, C6orf62, ENSG00000288851, SLC17A1, H4C1, HFE, H3C4, BTN3A2, ENSG00000290055, BAK1,
ANKS1A, SCUBE3, PIM1, ENSG00000204110, ZFAND3-DT, LINC00951, PEX6, TNFRSF21, LOC100505985, EFHC1, CILK1, ENSG00000146147, COL21A1, ZNF451, PTP4A1, SCAT8, CDC50A, TMEM30A-DT, AL356776.2, LINC02542, IBTK, LINC02535, ZNF292, PM20D2, PM20D2-AS1,
NDUFAF4, RNU6-344P, BEND3, SCML4, AL390208.1, SESN1, GTF3C6, LINC02518, DSE, TSPYL4, RFX6, MCM9, AL137009.1, TBC1D32, TPD52L1, HEY2, HEY2-AS1, HINT3, KIAA0408, MED23, ENPP3, ENSG00000200895, ENSG00000219532, VNN3P, SLC18B1,
RN7SKP299, NHSL1, ENSG00000288714, PEX3, ADAT2, ENSG00000289850, STXBP5-AS1, STXBP5, FABP12P1, RAET1M, RMND1, DCPH1, AL355297.2, MIR4466, SOD2, ENSG00000216966, AL606970.1, UNCX, LOC100131425, IGF2BP3, AC010719.1, ENSG00000289053, CPVL, CHN2, NT5C3A,
EEPD1, GLI3, RNA5SP230, CCM2, DDC-AS1, SUMF2, MAGI2, SEMA3C, AC003991.1, CDK14, AC002458.1, CYP51A1, CYP51A1-AS1, AC005021.1, ENSG00000231170, CYP3A43, AC073842.1, ATXN7L1, HBP1, IFRD1, LOC128031837, ENSG00000288640, FOXP2, ENSG00000287829, KCND2,
PTPRZ1, LOC100420864, SND1, ENSG00000240790, EXOC4, CALD1, AGBL3, AC078842.1, CREB3L2, RPS17P12, CASP2, ENSG00000231840, ZYX, MIR6892, EZH2, ENSG00000286171, AC073140.2, RNY1, GHET1, ZNF398, ENSG00000289470, NUB1, AC027251.1, ENSG00000254367, ENSG00000248538,
DLC1, ENSG00000253257, LOC105379292, ZDHHC2, PCM1, SLC18A1, TNFRSF10D, AC023202.1, BNIP3L, SDAD1P1, DUSP4, ENSG00000285601, LEPROTL1, ASH2L, ADAM9, TM2D2, POLB, AC024451.4, ENSG00000286878, LYPLA1, ENSG00000254150, CHD7, LINC01299, ADHFE1, ENSG00000285791,
AC009879.4, SULF1, RNU6-1300P, HNF4G, ZFHX4, AC138646.1, HEY1, FABP5, SLC10A5, ENSG00000280193, ZFAND1, CHMP4C, SNX16, LINC02235, E2F5, AC011773.1, ENSG00000260493, CPNE3, RMDN1, PIP4P2, TRIQK, ENSG00000253528, MTERF3, PTDSS1, LAPTM4B,
ERICH5, ZNF706, NACA4P, MIR548A3, ENSG00000253676, ANGPT1, SYBU, MED30, CCN3, PCAT2, LINC02912, PHF20L1, LINC02055, DENND3-AS1, KANK1, NFIB, CER1, LINC03041, IFT74, IFT74-AS1, LOC101926948, RECK, ENSG00000289163, ZFAND5, RORB,
CEP78, ENSG00000289440, TLE4, FRMD3, ISCA1, DAPK1, ENSG00000287750, LOC101927847, ENSG00000229694, AL158071.4, LOC158434, SLC35D2, XPA, ENSG00000270332, ELP1, ABITRAM, ENSG00000236643, FPGS, GTF3C5, LOC105376306, PNPLA7, MRPL41, ARSL, TBL1X, PDHA1,
RPS6KA3, AL807740.1, PCYT1B, CASK, WDR13, PPP1R3F, ENSG00000286181, ENSG00000290184, TSPYL2, ENSG00000233661, SPIN4, ARHGEF9, LOC128031833, MTMR8, ITGB1BP2, SH3BGRL, HMGN5, ENSG00000279437, ZNF711, RNU1-67P, CUL4B, MCTS1, GRIA3, FRMD7, LINC02243,
ENSG00000236337, LOC124905237, GNB1, RERE, AL357552.2, LOC124900441, ENSG00000289914, H6PD, SLC25A33, RBP7, PEX14, HSPE1P24, ENSG00000253086, ENSG00000238173, MFN2, AL096840.2, AADACL4, PRDM2, AL590644.1, LINC01654, ALDH4A1, RNF186, AL139254.3, ENSG00000285873, EPHB2,
PNRC2, RCAN3, AL031432.1, PAQR7, PDIK1L, ARID1A, NR0B2, AL353622.2, CCDC28B, NCDN, KIAA0319L, MRPS15, ENSG00000238063, RNA5SP44, AL442071.1, CTPS1, SVBP, TMEM125, SLC6A9, RNU6-369P, ENSG00000236476, CYP4A11, CYP4A22, ENSG00000226133, BEND5,
RNU6-877P, PDCL3P6, ZYG11A, ENSG00000264834, CZIB, CZIB-DT, ENSG00000225183, CDCP2, C8B, OMA1, AL035411.3, ENSG00000228121, LOC101926964, NFIA, LINC00466, FOXD3, FOXD3-AS1, JAK1, ENSG00000288804, DNAI4, MIER1, ENSG00000289394, SGO1P1, AL117353.1, ZRANB2,
AL513166.1, LOC105378798, ENSG00000227016, ENSG00000223479, TNNI3K, AC135803.1, PIGK, ENSG00000289212, ENSG00000233099, PRKACB, DNASE2B, ENSG00000240520, GNG5, SYDE2, LMO4, LOC105378842, LRRC8C, LRRC8C-DT, ENSG00000271949, AC092805.1, EVI5, H3P3, ENSG00000229052, GCLM, LOC105379825,
NDUFS5P2, LINC01776, SLC35A3, NTNG1, PRPF38B, ENSG00000290126, CLCC1, ENSG00000237349, PSMA5, GNAT2, UBL4B, KCNA2, ENSG00000225672, CHI3L2, DENND2D, AL390195.2, CTTNBP2NL, RPS19P2, RPS15P1, MAGI3, MTND5P20, ENSG00000233730, ATP1A1, AL358072.1, RNU1-75P,
ENSG00000215864, SRGAP2C, RUMY2, AL592494.1, ENSG00000244619, HJV, ENSG00000283342, RPL7AP15, CHD1L, LOC128071544, RNVU1-2, MIR6077, ENSG00000285554, PI4KB, AL391069.3, S100A10, AL450992.1, LCE6A, GON4L, SYT11, LOC124900449, TSACC, CCT3, MIR9-1HG, ENSG00000288835,
BCAN-AS2, AL590666.4, METTL25B, ISG20L2, CD1D, ENSG00000227295, APCS, OR10J6P, CRP, ENSG00000279430, VANGL2, PPIAP37, USF1, ENSG00000289121, KLHDC9, ATF6, ATF6-DT, SPATA46, RXRG, LRRC52-AS1, LRRC52, MGST3, POGK, POU2F1, ENSG00000272205,
ADCY10, LINC00970, ATP1B1, MRPS10P1, KIFAP3, LOC646804, FMO3, SRP14P4, METTL13, C1orf105, PIGC, ENSG00000225591, ENSG00000120341, RASAL2, ENSG00000273062, TOR1AIP1, RNASEL, COLGALT2, AL078645.1, NIBAN1, RNU7-183P, RNU6-1240P, PLA2G4A, LINC03121, BRINP3,
BRINP3-DT, CFHR4, AL365258.1, LHX9, AC097065.2, AC104461.1, KIF14, LAD1, AC119427.1, ELF3, ENSG00000234678, AL691482.3, SYT2, LINC01353, ZC3H11A, ETNK2, GOLT1A, LOC124900453, NUAK2, ENSG00000287432, IL20, C4BPB, C4BPA, HSD11B1, AL356310.1,
DTL, INTS7, RPL23AP18, AL360091.1, VASH2, ANGEL2, PROX1-AS1, AC011700.1, ENSG00000283518, AL355526.1, RRP15, TGFB2-OT1, ENSG00000228536, LOC124900455, DUSP10, AL359979.1, AC099066.1, SRP9, SDE2, ENSG00000289341, H3-3A, ACBD3, AL670729.2, RNF187, ENSG00000279306,
RHOU, AGT, LOC124904546, C1orf198, ENSG00000223393, MAP10, AL355472.3, TARBP1, ENSG00000228044, LNCATV, HEATR1, FMN2, GREM2, RNU5F-8P, ENSG00000238085, AL590483.2, SCCPDH, AL441943.2, KLF6, ENSG00000288755, AL513303.1, AKR1C8, AKR1C4, NET1, LOC105376381,
RN7SL445P, USP6NL, USP6NL-AS1, RNU6ATAC39P, ENSG00000235763, PHYH, SEPHS1, ENSG00000289585, RPL6P24, MLLT10, SKIDA1, RNU6-1141P, DNAJC1, ENSG00000279631, ARHGAP21, MYO3A, ENSG00000236894, ACBD5, AL160291.1, WAC, SVIL, AL590068.1, EPC1, EPC1-AS1, ITGB1-DT,
ENSG00000229878, RN7SL847P, AL353600.1, ENSG00000226386, ENSG00000232525, AL117336.1, CCNY, LOC105378268, AL353801.1, NCOA4, ASAH2, ENSG00000289270, SNRPEP8, PHYHIPL, EGR2, JMJD1C-AS1, LINC02671, LRRTM3, ENSG00000289325, RNU6-1250P, DNAJC12, RPL26P29, SLC25A16, ENSG00000235645, ASCC1,
ANAPC16, ENSG00000236900, ENSG00000213731, ENSG00000232342, ENSG00000279814, AL133481.1, ZCCHC24, ANXA11, TSPAN14, AC010157.1, RNU6-780P, BMPR1A, AC067750.1, AGAP11, BMS1P3, LIPN, FAS, ACTA2, CH25H, RNA5SP323, RBP4, CYP2C18, CYP2C8, ACSM6, SORBS1,
EBAG9P1, BLOC1S2, LDB1, GBF1, SH3PXD2A, SFR1, CFAP43, AL731574.1, MXI1, AL360182.2, RPL7P35, MIR4680, MIR548E, ENSG00000288938, ACSL5, AL158212.5, NHLRC2, TRUB1, ENSG00000213574, EIF3A, ENSG00000289126, ATE1, TACC2, DMBT1, AL445237.1,
ENSG00000214807, EBF3, TUBGCP2, FUOM, BGLT3, OR51I2, LOC101927825, APBB1, TAF10, GVINP1, ENSG00000255159, IPO7, RNF141, IRAG1-AS1, ENSG00000255123, PSMA1, ENSG00000256206, SAA4, UEVLD, LOC124900310, MIR4694, ENSG00000171714, GAS2, ANO3, DCDC1,
QSER1, C11orf91, NAT10, SLC1A2, ENSG00000254562, LINC01499, ACCS, ALX4, CD82, AC044839.2, MAPK8IP1, LOC101928894, AC090589.2, ARFGAP2, DDB2, PTPRJ, MIR3161, ENSG00000290402, OR5F1, ENSG00000290744, OR5M7P, SLC43A3, SERPING1, SELENOH, ENSG00000280010,
GLYAT, ENSG00000255265, GLYATL2, GLYATL1, ENSG00000254786, DTX4, AP002358.1, OR5A2, CBLIF, ENSG00000214788, PTGDR2, DDB1, SLC22A25, ENSG00000256847, SLC22A10, SF1, ENSG00000269038, MUS81, SF3B2, B4GAT1-DT, RNU4-39P, RBM14, RBM14-RBM4, ENSG00000227834, KMT5B,
PPP6R3, PPFIA1, ENSG00000289074, NADSYN1, FCHSD2, MRPL48, AP003031.1, AP003119.1, AQP11, RNU6-126P, ENSG00000279900, ENSG00000274006, CCDC81, CHORDC1, ENSG00000280367, NDUFB11P1, ENSG00000278892, SMCO4, SNORD6, SNORA1, SNORA8, CEP57, BIRC3, MMP27, DYNC2H1,
MSANTD4, AASDHPPT, KBTBD3, METTL5P4, ACAT1, AP002433.1, C11orf65, ENSG00000289465, ARHGAP20, AP003973.4, PPP2R1B, AP001781.1, CFAP68, FDXACB1, ENSG00000258529, DLAT, ENSG00000255231, LINC02762, RNU7-187P, ZPR1, ENSG00000279586, JAML, TTC36, TMEM25, TTC36-AS1,
TREH, RPS4XP12, MIR100HG, OR10D3, NRGN, TIRAP, LOC101929473, ENSG00000274197, ENSG00000254842, RN7SL167P, GLB1L3, LINC02714, SLC6A12, LOC105369595, NINJ2, NINJ2-AS1, RAD52, ENSG00000289832, DCP1B, AC005342.1, FKBP4, ENSG00000256030, ITFG2-AS1, ENSG00000288729, KCNA6,
KCNA1, AC005906.2, LINC02443, ENSG00000256417, VAMP1, LRRC23, LPCAT3, C1S, CLSTN3, ENSG00000290059, GABARAPL1, ENSG00000271370, GPRC5D-AS1, RNA5SP353, LOC105369668, ATF7IP, ENSG00000244573, ENSG00000290040, H2AJ, ENSG00000289909, PDE6H, RERG, EPS8, MGST1, PLEKHA5,
RN7SL67P, ENSG00000256287, SLCO1B3, SLCO1B3-SLCO1B7, SLCO1B1, SLCO1A2, IAPP, RNU1-149P, ENSG00000256774, KRAS, AC087239.1, ENSG00000289928, RASSF8-AS1, ITPR2, REP15, MRPS35, ENSG00000256377, ENSG00000256372, ALG10, ALG10B, ENSG00000289310, GXYLT1, MRPS36P5, AC008083.3, ENSG00000257433,
VDR, AC121338.2, PRPF40B, TMBIM6, ASIC1, CERS5, LIMA1, TMT1A, ENSG00000289695, AC008121.2, SCN8A, ACVR1B, ENSG00000241146, PRR13, ENSG00000257379, CISTR, ENSG00000250432, LINC02381, TESPA1, ITGA7, CDK2, PMEL, AC025162.1, IKZF4, RPS26,
AC034102.3, ENSG00000257303, AVIL, AC046129.1, ENSG00000258117, AC079866.2, WIF1, RPL39P28, ENSG00000251301, SLC35E3, LYZ, FRS2, PTPRB, AC025575.1, LOC124900319, GLIPR1L2, AC124784.1, ENSG00000257835, ENSG00000257894, OTOGL, PTPRQ, ENSG00000258215, LIN7A, ENSG00000258026, METTL25,
CCDC59, LOC102724680, ALX1, LOC101059974, ENSG00000242850, KITLG, ENSG00000252850, LOC105369885, DUSP6, AC010201.3, LUM, ENSG00000258224, MRPL42, SOCS2, CRADD, MIR5700, ENSG00000289437, USP44, LINC02410, AMDHD1, CCDC38, CDK17, ENSG00000273942, ENSG00000274230, ENSG00000275231,
ENSG00000277081, ENSG00000279798, PAFAH1B2P2, ANKS1B, ENSG00000271177, AC010205.1, C12orf42-AS1, AC079851.1, TMEM263, SART3, VPS29, ENSG00000278993, PPP1CC, MYL2, CUX2, SH2B3, BRAP, ACAD10, PTPN11, SDS, ENSG00000287982, ENSG00000274879, AC078880.2, LINC00173, FBXW8,
FBXO21, RFC5, TAOK3, LINC00934, GCN1, SIRT4, P2RX7, LINC01089, VPS33A, ENSG00000256861, CCDC62, CDK2AP1, SNRNP35, TMED2, ENSG00000247373, ENSG00000256827, RNU6-927P, BRI3BP, AC079949.3, PSPC1, CRYL1, IFT88, LOC105370103, ENSG00000279550, AL159978.1,
ENSG00000232162, ENSG00000247381, MTUS2, UBL3, LINC00365, HSPH1, FRY, N4BP2L2, AL139383.1, ENSG00000288767, LINC00457, ALG5, EXOSC8, TRPC4, ENSG00000287477, UFM1, LINC00571, PRDX3P3, ENSG00000235550, AKAP11, ENSG00000238189, MIR8079, AL589745.2, ENSG00000230731, TSC22D1,
SLC25A30, ENSG00000251015, COG3, CPB2, AL139801.1, LINC01198, CYSLTR2, RNU6-60P, ENSG00000277752, ATP7B, ALG11, ENSG00000289475, ENSG00000276208, DIAPH3, EIF4A1P6, LOC105370232, PCDH9-AS1, LINC00383, ENSG00000224640, SLAIN1, POU4F1, RBM26, RBM26-AS1, LINC01038, AL158064.1,
SLITRK1, AL445207.1, ENSG00000271395, ENSG00000229287, DZIP1, MBNL2, RN7SKP8, RPL7L1P12, GPR18, GPR183, ENSG00000270632, ENSG00000229599, FGF14-IT1, FGF14-AS2, FGF14, BIVM, ENSG00000275968, AL354741.1, TNFSF13B, TUBGCP3, ATP11AUN, AL356019.1, CCNB1IP1, PNP, RNASE12,
ANG, RNASE4, ENSG00000259171, NDRG2, AL161668.4, MIR6717, HNRNPC, SUPT16H, TRAV8-6, TRAV28, ENSG00000256221, TRAJ50, TRAJ22, MMP14, LRP10, RBM23, ENSG00000237054, ENSG00000279656, ACIN1, C14orf119, RNU6-1046P, NGDN, DHRS4L1, DCAF11, NRL,
TINF2, CIDEB, LINC01551, AP4S1, AL355112.1, EAPP, SEPTIN7P1, NFKBIA, LINC00609, AL121790.2, ENSG00000259121, FKBP3, ENSG00000258392, RNA5SP384, AL139099.1, NEMF, RN7SL3, L2HGDH, DMAC2L, AL163953.1, DLGAP5, RPL34P28, ENSG00000271484, PELI2, AL138995.1,
TMEM260, AL355834.1, NAA30, ENSG00000258856, AL132989.1, LINC00216, LRRC9, ENSG00000258964, WDR89, SGPP1, PLEKHG3, ENSG00000289290, ENSG00000214759, RPL21P8, ZFP36L1, DCAF5, SRSF5, SIPA1L1, RBM25, ENSG00000258813, ACOT4, ENSG00000288797, ACOT6, NPC2, ENSG00000258425,
IFT43, ENSG00000242163, STON2, AL357172.1, HISLA, ENSG00000258538, PTPN21, CALM1, TTC7B-AS1, DGLUCY, ENSG00000259020, SERPINA11, ENSG00000258615, ENSG00000258793, LINC02312, LOC105370654, RPL3P4, ENSG00000234648, ENSG00000271198, YY1, ENSG00000258982, SNORD113-9, SNORD114-20, SNORD114-21, SNORD114-23,
SNORD114-22, LOC100128373, ENSG00000259013, MARK3, RN7SL634P, ADSS1, ENSG00000290326, SNRPN, ENSG00000223628, RNA5SP391, AQR, LOC105370769, ENSG00000259280, ENSG00000288808, ENSG00000259380, ENSG00000259269, GPR176, ENSG00000285920, OIP5, NUSAP1, LOC105370792, PLA2G4E, CAPN3, RN7SL487P, TP53BP1
